DisGeNET Gene-Disease Associations
Organism: Homo sapiens
Source: Harmonizome
Gene-disease associations sourced from curated repositories, GWAS catalogues, animal models and the scientific literature

Refractory Nasopharyngeal Carcinoma: COL18A1
Periodontal Attachment Loss: CST2, IL1A, IL1B, TNF
Ectopic Thymus: PAX8
Primary Lung Meningioma: CD34, PGR, S100A1, S100B
Cutaneous Small Vessel Vasculitis: GZMB, IL10, IL12RB1, TGFB1
Glomangioma: GLMN
Hemoglobin H Constant Spring: ATRX
Cortisone Reductase Deficiency: CYP2B6, H6PD, HSD11B1, POMC
Meningococcal Conjunctivitis: NHS
Familial Chordoma: TBXT, TBX1
Headache, Intractable: IGF1, PTPRF, SST
Rainbow Trout Hepatoma: FOS, FOSB, JUN, JUNB, JUND
Refractory Synovial Sarcoma: CTAG1A, CTAG1B
Pelvic Adhesions: EGFR, MUC16
Beta-Showa-Yakushiji Thalassemia: HBB
Motor Speech Disorder: FOXP2, MPI, PMM2, PSD, SPDEF, TMEM11
Acquired Nephrogenic Diabetes Insipidus: AQP2, AVPR2, PRKCA
Neoplastic C-Cell Hyperplasia: CALCA
Erythropoietin-Resistant Anemia: EPO
Chronic Duodenitis: FOXP3
Border Disease: GMFB, TGFA
Tuberous Xanthoma: ABCG5, ABCG8, APOE, CYP27A1
Nodular Prostate: CA9, KDR, LOX
Neonatal Alloimmune Thrombocytopenia (Nait): ITGB3, PLA2G1B, PLA2G2A, PLA2G6, POU2F3, SLC10A2
Familial Immunoglobulin A Nephropathy: IL5RA, MBL2, TNF, TNFRSF6B
Thyrotoxicosis In Pregnancy: CGA, CGB3, CGB5, CGB8, TSHR
Osteopathia Striata Cranial Sclerosis: AMER1
Dumbbell-Shaped Femur: SLC26A2
  The femur is shortened and displays flaring (widening) of the metaphyses. (Human Phenotype Ontology, HP_0006375)
Familial Pityriasis Rubra Pilaris: CARD14
Low Grade Astrocytic Tumor: GFAP, MAP2K1
